nmd
Homo sapiens, Harmonizome dataset GeneRIF Biological Term Annotations

Set type: biological term
Association: gene-biological term associations from literature-supported statements describing functions of genes
Measurement: association by literature curation

Genes (29):
- BACE1 (beta-secretase 1)
- BEST1 (bestrophin 1)
- BMPR2 (bone morphogenetic protein receptor type 2)
- BRCA1 (BRCA1 DNA repair associated)
- CDKN2A (cyclin dependent kinase inhibitor 2A)
- CHEK2 (checkpoint kinase 2)
- CNOT8 (CCR4-NOT transcription complex subunit 8)
- DMD (dystrophin)
- EIF2A (eukaryotic translation initiation factor 2A)
- EIF3E (eukaryotic translation initiation factor 3 subunit E)
- ETF1 (eukaryotic translation termination factor 1)
- FBN1 (fibrillin 1)
- GSPT1 (G1 to S phase transition 1)
- HFE (homeostatic iron regulator)
- LDLR (low density lipoprotein receptor)
- MLH1 (mutL homolog 1)
- MYC (MYC proto-oncogene, bHLH transcription factor)
- PABPC1 (poly(A) binding protein cytoplasmic 1)
- PAH (phenylalanine hydroxylase)
- PAX3 (paired box 3)
- PNRC2 (proline rich nuclear receptor coactivator 2)
- RNPS1 (RNA binding protein with serine rich domain 1)
- SMG1 (SMG1 nonsense mediated mRNA decay associated PI3K related kinase)
- TP53 (tumor protein p53)
- UPF1 (UPF1 RNA helicase and ATPase)
- UPF3A (UPF3A regulator of nonsense mediated mRNA decay)
- UPF3B (UPF3B regulator of nonsense mediated mRNA decay)
- VWF (von Willebrand factor)
- WT1 (WT1 transcription factor)
